hereditary late onset Parkinson disease
Homo sapiens, GenCC gene-disease validity submissions

Identifier: MONDO:0018466

Genes (4):
- VPS35 (VPS35 retromer complex component): supportive (autosomal dominant, Orphanet) PMID:22166458
- LRRK2 (leucine rich repeat kinase 2): supportive (autosomal dominant, Orphanet) PMID:22166458
- SNCA (synuclein alpha): supportive (autosomal dominant, Orphanet) PMID:17489854 PMID:18704525
- DNAJC13 (DnaJ heat shock protein family (Hsp40) member C13): supportive (autosomal dominant, Orphanet) PMID:24218364
